Organism: Homo sapiens
Source: ChEA3 tissue library, colon
Content: genes co-expressed with the factor in samples of this tissue

Co-expressed genes (300):
TRIM49B RP11-163O19.16 HMGB3P2 TMEM225 DEFB127 RP4-775D17.1 ANKUB1 CTB-47B8.4 RD3L RP11-119H12.3 MTCYBP20 SLC25A51P3 RPL7P34 MTCO2P6 ANKRD20A8P ZIM2 PGBD4P2 RP11-85L21.5 GLIPR1L2 DNAH8 MDGA2 MTCO1P21 MMP27 EI24P3 TMPRSS12
TMPRSS11A CTC-429C10.7 SPTA1 CYB5AP4 C8orf74 RP11-368N21.1 RP1-69B13.2 ANKRD30A RP11-33E15.1 OR2AL1P NR1H5P POTEC RP1-91J24.1 RP11-386B13.1 RP11-521P1.1 SRSF10P1 OR8K2P RP11-536C10.26 OR5AK3P RP11-106D4.3 ADAM18 CCND3P2 TOPAZ1 OR5J1P NLRP8
ADAM3A C10orf62 RP11-574M7.1 PARP15 NPM1P11 MTND4P25 ZC3H11D CSMD3 SPATA31D4 GP5 CCDC169 PTCHD3 CGA CTB-31N19.4 CALM1P2 ABCC9 CLEC2A RP11-678L1.1 CTD-2350C19.5 FRG2LP RP11-312A15.1 RP11-402K9.1 EFCAB6 HTRA4 HS6ST3
RP11-101B14.1 TMEM213 SRRM1P2 PNLIPRP1 OR4D1 TATDN2P3 FAR2P1 SLC7A14 RP11-407P18.1 RP11-91J3.1 MEIG1 GPR137C HSP90AB7P PPP5D1P CTD-2165H16.3 C2CD3 OPRM1 ZNF365 PPP3R2 MGAT4C IZUMO1 SERPINB13 ERC2 NLRP13 PCDH15
RP11-597G23.1 RPS4XP5 AP002962.1 CDH7 L2HGDH RBM22P13 GBP6 ATP5F1AP10 FBXO15 ACBD7 PCDHA4 RPL29P32 RP11-526D8.7 NXNL2 OR8B7P CTD-2179L22.1 RP11-626K17.5 AC007041.2 RP11-766F14.2 OR10AA1P TRAPPC3L FBXO40 SLC24A2 CPAMD8 SSR1P2
LINC02898 HYDIN ADAMTS16 ZSWIM5P3 TEX35 FGF12 RP11-812D23.1 LDHAL6CP OR52L2P RP5-1000K24.2 AC063976.7 ANKRD20A19P PRORY SFT2D3 ADCY8 CTC-441N14.4 OPHN1 CRPPA TMPRSS11B TCTN1 CASP14 KCNV1 AL023875.1 PRDM7 TTC34
SEC14L3 SPTLC3 RP11-131K17.1 BLACE ZNF585A SCART1 ATP8A2P3 MTCO1P6 CFAP69 AC007204.3 BNIP3P26 RP11-805L22.2 ARMC10 ADCY2 TLR12P ZNF780A C12orf42 ZYG11A MGAT4EP DSCAM DNAH11 DNM1P46 PPIAL4G RP11-666F17.2 MTND6P20
CACNB4 HTR2A TCAF2 ADAM32 NOPCHAP1 RP11-192C21.3 CEACAMP10 TOGARAM2 DUX4L37 SRD5A1 ZNF480 SV2C DELEC1 MYO15A ZNF493 SEC14L6 RP11-707M1.1 RP11-179A10.2 AC004076.7 SNX6P1 FGF13 OR10K2 PRDM14 U66059.29 RP11-58E21.1
GNRHR2 HTN1 CNBD1 CPN2 PRAMEF15 SLC9A4 PTPRT PRELID3BP4 TPH2 SIAH3 NWD1 TRIM49C OR4N3P TCF23 CCDC144BP ERVW-1 GTF2IP7 FRMPD2 EPPIN PLEKHA1 RP11-484L7.2 CTD-2062F14.2 BNIP3P41 CFAP251 ANKRD18B
ZFP42 GLB1L3 IFNW1 ZNF257 AGBL2 GRM1 IQCF3 OR10A6 AC008072.1 DEFB108B ZNF705G ARHGAP22 RP11-395E19.4 SCRG1 KLRD1 TMC2 SLC1A6 C12orf60 CCDC144A AP4S1 CCDC122 CTSLP2 COL19A1 CLN5 BEND6
RP11-364B6.2 GYG2P1 HMGB3P3 ZKSCAN3 TBC1D21 CXXC4 TPRG1 ORC6 CRB1 RP3-455H14.1 RPS3AP24 RP11-651J20.1 XKR9 ESR1 ASB18 RP11-111M22.2 SULT1C5P ANKRD20A5P AC092013.1 TMPRSS11F KRT16P4 TECRL DYNAP ZNHIT3 GPR26
KRT18P59 NFX1 CLCN3P1 CTCFL RP11-429P3.2 PGBD2 TET1P1 MAGI2 MDS2 SPATA6L ZAN EFHC1 SSTR2 RP4-603I14.3 AC008264.4 ZNF445 TRPM1 NTRK3 SLITRK5 RPS5P2 APELA SLC16A10 TNR PLSCR5 RPL7L1P10

Transcription factor: KLF17 (KLF transcription factor 17)
